Organism: Homo sapiens
Source: miEAA, miRTarBase mature

microRNAs (1):
hsa-miR-335-5p

microRNA set: RIPPLY2
